WAY-299326
Homo sapiens, Probes & Drugs

Targets (20):
- KMT2A (lysine methyltransferase 2A): biochemical pActivity 4.6
- ALOX15 (arachidonate 15-lipoxygenase): biochemical pActivity 5.5
- KDM4E (lysine demethylase 4E): biochemical pActivity 4.85
- ALDH1A1 (aldehyde dehydrogenase 1 family member A1): biochemical pActivity 5.0
- MEN1 (menin 1): biochemical pActivity 4.6
- FBXO3 (F-box protein 3): biochemical pActivity 5.5
- FFP: biochemical pActivity 4.5
- MEX-5: biochemical pActivity 4.25
- FTL (ferritin light chain): biochemical pActivity 4.5
- HSD17B10 (hydroxysteroid 17-beta dehydrogenase 10): biochemical pActivity 4.6
- MAPK1 (mitogen-activated protein kinase 1): biochemical pActivity 4.5
- MAPT (microtubule associated protein tau): biochemical pActivity 4.62
- TGR: biochemical pActivity 5.6
- SMN1 (survival of motor neuron 1, telomeric): biochemical pActivity 5.3
- HPGD (15-hydroxyprostaglandin dehydrogenase): biochemical pActivity 4.65
- LEF: biochemical pActivity 5.0
- RORC (RAR related orphan receptor C): biochemical pActivity 4.95
- PTPN11 (protein tyrosine phosphatase non-receptor type 11): biochemical pActivity 4.95
- MCL1 (MCL1 apoptosis regulator, BCL2 family member): biochemical pActivity 5.62
- L3MBTL1 (L3MBTL histone methyl-lysine binding protein 1): biochemical pActivity 4.4
